Organism: Macaca mulatta
Source: Gene Ontology annotations
Aspect: molecular function
Evidence codes: IEA electronic annotation

Genes annotated directly: enables, IEA (6):
- CANT1 (calcium activated nucleotidase 1)
- ENTPD5 (ectonucleoside triphosphate diphosphohydrolase 5)
- ENTPD6 (ectonucleoside triphosphate diphosphohydrolase 6)
- FAM161B (FAM161 centrosomal protein B)
- NUDT16 (nudix hydrolase 16)
- PYGB (glycogen phosphorylase B)

GO term: IDP phosphatase activity
Catalysis of the reaction: IDP + H2O = IMP + H+ + phosphate.
Identifier: GO:1990003
Synonyms: IDPase activity; inosine diphosphatase activity; inosine-diphosphatase activity
Parent terms: is a nucleoside diphosphate phosphatase activity
